Relations of Homo sapiens GGTA1 in curated interaction databases, through Pathway Commons

GGTA1 interacts with KHDRBS1 (IntAct) [PMID 30021884].